Organism: Homo sapiens
Source: Harmonizome dataset GO Biological Process Annotations 2015
Set type: biological process

Genes (10):
- BMP2 (bone morphogenetic protein 2)
- CCM2 (CCM2 scaffold protein)
- HEG1 (heart development protein with EGF like domains 1)
- MECOM (MDS1 and EVI1 complex locus)
- NKX2-6 (NK2 homeobox 6)
- RPGRIP1L (RPGRIP1 like)
- SETD2 (SET domain containing 2, histone lysine methyltransferase)
- SMAD2 (SMAD family member 2)
- SMAD3 (SMAD family member 3)
- TBX5 (T-box transcription factor 5)

Set: pericardium development
The process whose specific outcome is the progression of the pericardium over time, from its formation to the mature structure. The pericardium is a double-walled sac that contains the heart and the roots of the aorta, vena cava and the pulmonary artery. (Gene Ontology, GO_0060039)
Link: http://amigo.geneontology.org/amigo/term/GO:0060039
